GO term: RNA-templated transcription
Species: Caenorhabditis elegans
Database: Gene Ontology annotations
Description: The synthesis of an RNA transcript from an RNA template.
Identifier: GO:0001172
Synonyms: transcription, RNA-dependent; transcription, RNA-templated
Parent terms: is a RNA biosynthetic process; part of gene expression
Aspect: biological process
Evidence codes: IEA electronic annotation

Genes annotated directly (3):
- rrf-3 (RNA-directed RNA polymerase): involved in, IEA
- rrf-2 (RNA-directed RNA polymerase): involved in, IEA
- ego-1 (RNA-directed RNA polymerase): involved in, IEA
